Organism: Rattus norvegicus
Source: miEAA, GO Annotations indirect mature

microRNAs (9):
- rno-miR-1-3p
- rno-miR-150-5p
- rno-miR-15b-5p
- rno-miR-16-5p
- rno-miR-203a-3p
- rno-miR-29a-3p
- rno-miR-29b-3p
- rno-miR-34a-5p
- rno-miR-98-5p

microRNA set: regulation of growth (GO:0040008)
